Nephrogenic Diabetes Insipidus
Homo sapiens, Harmonizome dataset DisGeNET Gene-Disease Associations

An impaired renal function disease characterized by a complete or partial resistance of the kidneys to vasopressin (ADH). (Human Disease Ontology, DOID_12387)

Link: https://www.disgenet.org/browser/0/1/0/C1563705
Set type: disease
Association: gene-disease associations curated from genetic association studies
Measurement: genetic association by data aggregation from genome-wide association and other genetic association studies

Genes (70):
ACKR3, ADCY6, ADRA1A, ADRA2B, AQP1, AQP2, AQP3, AQP5, AQP8, ARHGAP1, ARHGAP4, ATP6AP2, AVP, AVPR2, BBS1, BIRC2, BRS3, CALCA, CANX, CCDC28B, CLCNKA, CLCNKB, COX8A, CXCR6, DMD,
EDNRA, ELF3, EPHA3, FZD4, G6PD, GABPA, GPBAR1, GPR151, GPR42, GPRC6A, GRN, IGF1, KEAP1, L1CAM, LGR6, LNPEP, LPAR2, LPAR3, MAGED2, MINDY4, MRGPRX1, MRGPRX3, MRGPRX4, NAA10, NFE2L2,
OXER1, OXTR, PDZD4, PLAT, PRKAA1, PRKAA2, PRKAB1, PRKCA, PTH, REN, RNF40, SCT, SCTR, SIRT1, SLC12A1, SLC4A4, SSTR4, ST14, VWF, WDTC1
